Organism: Danio rerio
Source: FishEnrichr library GO Biological Process 2018
Set type: genes annotated to a Gene Ontology biological process

Genes (36):
dars1, sars2, yars1, cars1, cars2, iars1, sars1, aimp1b, pars2, lars2, aars1, fars2, mrpl39, lrrc47, mars1, rars2, aimp1a, vars2, eprs1, wars2, tars3, rars1, polg2, mars2, tars1,
vars1, hars, lars1b, aars2, farsa, ears2, qars1, gars1, farsb, lars1a, iars2

Gene list: tRNA aminoacylation for protein translation (GO:0006418)
